protein localization to phagophore assembly site
Gallus gallus, Gene Ontology annotations

Any process in which a protein is transported to, or maintained at, the phagophore assembly site (PAS).

Identifier: GO:0034497
Synonyms: protein localisation to phagophore assembly site; protein localization to PAS
Parent terms: is a intracellular protein localization; part of autophagosome assembly
Aspect: biological process
Evidence codes: IBA biological aspect of ancestor; IEA electronic annotation; ISS sequence or structural similarity

Genes annotated directly (4):
- ARFIP2 (ADP ribosylation factor interacting protein 2): involved in, IEA
- ATG4B (autophagy related 4B cysteine peptidase): involved in, IEA
- RAB33B (RAB33B, member RAS oncogene family): involved in, ISS; IEA
- WIPI2 (WD repeat domain, phosphoinositide interacting 2): involved in, ISS; IBA; IEA

Genes annotated directly: involved in, IBA (5):
ATG9A, LOC107055991, LRBA, PACS2, WDR45B
